Spotted fever
Homo sapiens, Enrichr library Rare Diseases GeneRIF Gene Lists

Set type: genes associated with a disease
Resource: https://www.ncbi.nlm.nih.gov/gene/about-generif

Genes (27):
- CCL5 (C-C motif chemokine ligand 5)
- ARF6 (ARF GTPase 6)
- USP18 (ubiquitin specific peptidase 18)
- ARPC2 (actin related protein 2/3 complex subunit 2)
- PTGS2 (prostaglandin-endoperoxide synthase 2)
- IFNB1 (interferon beta 1)
- HAVCR2 (hepatitis A virus cellular receptor 2)
- CDH5 (cadherin 5)
- BIRC3 (baculoviral IAP repeat containing 3)
- IL10 (interleukin 10)
- NOS2 (nitric oxide synthase 2)
- DKK1 (dickkopf Wnt signaling pathway inhibitor 1)
- CD40LG (CD40 ligand)
- CASP3 (caspase 3)
- HMOX1 (heme oxygenase 1)
- XRCC6 (X-ray repair cross complementing 6)
- FGFR1 (fibroblast growth factor receptor 1)
- BAX (BCL2 associated X, apoptosis regulator)
- IFNG (interferon gamma)
- CXCL9 (C-X-C motif chemokine ligand 9)
- CXCL10 (C-X-C motif chemokine ligand 10)
- STAT1 (signal transducer and activator of transcription 1)
- TNF (tumor necrosis factor)
- TLR4 (toll like receptor 4)
- VTN (vitronectin)
- ISG15 (ISG15 ubiquitin like modifier)
- IDO1 (indoleamine 2,3-dioxygenase 1)
